Organism: Macaca mulatta
Source: Gene Ontology annotations
Aspect: biological process
Evidence codes: IBA biological aspect of ancestor; IEA electronic annotation

Genes annotated directly (3):
- NANS: involved in, IEA
- GNE (glucosamine (UDP-N-acetyl)-2-epimerase/N-acetylmannosamine kinase): involved in, IEA
- NANP (N-acetylneuraminic acid phosphatase): involved in, IBA; IEA

GO term: N-acetylneuraminate biosynthetic process
The chemical reactions and pathways resulting in the formation of N-acetylneuraminate, the anion of 5-(acetylamino)-3,5-dideoxy-D-glycero-D-galacto-non-3-ulosonic acid.
Identifier: GO:0046380
Synonyms: N-acetylneuraminate anabolism; N-acetylneuraminate biosynthesis; N-acetylneuraminate formation; N-acetylneuraminate synthesis
Parent terms: is a N-acetylneuraminate metabolic process; is a amino sugar biosynthetic process; is a carboxylic acid biosynthetic process
